PE(24:0/18:2(9Z,12Z))
Homo sapiens, Harmonizome dataset HMDB Metabolites of Enzymes

Link: http://www.hmdb.ca/metabolites/HMDB09720
Set type: metabolite
Association: protein-metabolite associations by manual literature curation
Measurement: association by literature curation

Genes (42):
PLTP ATP8B1 ATP9A SELENOI PLD2 PLSCR5 CEPT1 PLA2G5 ATP11A ATP11C PLSCR1 ATP10A ATP10B PLA2G4A PLSCR2 ATP11B PISD PLA2G1B PEMT PLA2G12B ATP8B4 PLA2G6 PLSCR4 PLA2G4B ATP8B2
PLA2G10 PLD3 PLSCR3 PLA2G2F PLA2G2E PLD1 PEBP4 PLA2G3 NAPEPLD PLA2G2D ATP8A1 ABHD4 PEBP1 ATP8B3 ATP8A2 ATP10D PLD4
